Organism: Homo sapiens
Source: Enrichr library Pfam Domains 2019
Set type: genes whose proteins contain a domain or belong to a family
Resource: https://pfam.xfam.org/

Genes (101):
PRMT2, SH3RF3, SPTAN1, NCK1, NCF1C, FGR, MYO1E, ARHGEF9, NGEF, STAM2, HCK, GRAP, GRAPL, ARHGEF37, FNBP1L, EPS8L3, BTK, ITSN1, CRKL, NCF2, TEC, EPS8, SKAP1, ASAP1, NCF1,
TP53BP2, SRGAP2, ARHGAP4, TRIO, DNMBP, NCF1B, SORBS1, FCHSD2, SH3PXD2A, SH3RF1, LCK, PTK6, SH3TC1, AHI1, ITSN2, SH3PXD2B, MATK, VAV1, SH3GL1, PPP1R13B, ABI1, STAM, BLK, DLG4, FYN,
SNX9, SLA, NCKIPSD, EPS8L2, NOXA1, SORBS2, LYN, SPATA13, SLA2, PLCG2, ITK, OSTF1, ARHGEF4, DLG1, EPS8L1, STAC3, FRK, NPHP1, SH3RF2, SH3D19, PLCG1, SRGAP1, SPTA1, RASA1, SRC,
NCK2, CRK, SGSM3, SKAP2, BCAR1, YES1, CSK, NCF4, SRGAP3, STAC, DOCK5, CD2AP, ABL1, NOXO1, ABL2, GRAP2, PACSIN2, SH3YL1, SH3TC2, ARHGAP9, GRB2, SORBS3, TXK, DLG3, HCLS1,
TRIP10

Gene list: SH3 1
